microRNA: has-mir-106b
Species: Homo sapiens
Database: miRecords validated targets

Validated targets (1):
- RB1 (RB transcriptional corepressor 1): PMID 19175831
